Organism: Danio rerio
Source: ZFIN single-gene phenotypes, by affected structure or process
Aspect: molecular function

Genes whose perturbation gives this phenotype (2):
- adtrp1 (androgen dependent TFPI regulating protein 1): (increased occurrence) y1Tg + MO3-adtrp1 + MO4-tp53 ZDB-PUB-181221-11
- mmp25b: (disrupted) WT + MO1-mmp25b + MO2-mmp25b ZDB-PUB-110207-33

Phenotype: metallopeptidase activity
Catalysis of the hydrolysis of peptide bonds by a mechanism in which water acts as a nucleophile, one or two metal ions hold the water molecule in place, and charged amino acid side chains are ligands for the metal ions.
Identifier: GO:0008237
Parent terms: is a peptidase activity
